Organism: Homo sapiens
Source: Gene Ontology annotations
Aspect: biological process
Evidence codes: IBA biological aspect of ancestor; IDA direct assay; IEA electronic annotation; IMP mutant phenotype; TAS traceable author statement

Genes annotated directly (11):
- CASQ1 (calsequestrin 1): involved in, IMP PMID:28895244
- CD84 (CD84 molecule): involved in, IDA PMID:22068234
- EFHB (EF-hand domain family member B): involved in, IMP PMID:30481768; IBA
- GRAMD2A (GRAM domain containing 2A): involved in, IDA PMID:29469807; IBA
- HOMER1 (homer scaffold protein 1): involved in, TAS PMID:14505576; IBA; IEA
- HOMER2 (homer scaffold protein 2): involved in, IBA
- HOMER3 (homer scaffold protein 3): involved in, IBA
- SARAF: involved in, IDA PMID:22464749; IEA; IBA
- SLC8B1 (solute carrier family 8 member B1): involved in, IDA PMID:28219928
- STIM1 (stromal interaction molecule 1): involved in, IMP PMID:23332920
- TSPAN18 (tetraspanin 18): acts upstream of or within, IMP (has input ORAI1) PMID:30573509

Further genes annotated to more specific terms (1):
- MIR424 (microRNA 424)

GO term: regulation of store-operated calcium entry
Any process that modulates the frequency, rate or extent of store-operated calcium entry.
Identifier: GO:2001256
Synonyms: regulation of capacitative calcium entry; regulation of SOCE; regulation of store-operated calcium import
Parent terms: is a regulation of calcium ion transport
Regulates: regulates store-operated calcium entry
Child terms with annotated genes: negative regulation of store-operated calcium entry (1)
